Organism: Homo sapiens
Source: Harmonizome dataset TISSUES Text-mining Tissue Protein Expression Evidence Scores
Set type: tissue
Association: protein-tissue associations from automated text-mining of biomedical literature
Measurement: association by text-mining

Genes (1645):
CD79A, CD34, CD38, CD19, IL3, CSF2, CD33, CD4, IL6, THPO, PAX5, ACP3, B2M, THY1, FLT3, NCAM1, SDC1, KITLG, CD5, IRF4, CD27, BCR, XBP1, CD7, BCL6,
TNFSF13B, ALPL, ALPP, ALPG, CD40, PRDM1, MPO, FUT4, MAEA, CD68, PTPRC, MPL, TNFSF11, TNFRSF11B, TNF, ITGA2B, ALB, LYZ, CD40LG, ITGAM, EPO, IL2, CD22, ITGB3, ABL1,
CXCL12, TP53, CCND1, MYB, PAX2, HRAS, CSF3, IL4, CSF1R, CD44, ITGA5, TGFB1, FGFR3, DNTT, TFRC, IL6R, PIGA, NFATC1, IFNA1, AICDA, ALK, BACH2, SPTA1, STAT3, CDKN2A,
IL1A, CD86, IL1B, EVPL, IL11, CD9, CXCR5, RGMA, BGLAP, CSF1, RUNX1, MAF, CSF3R, EPOR, RARS1, MYC, FASLG, JAK2, NRAS, KRAS, BTK, CXCL13, IGHV1-2, PIGR, ITGA4,
HLA-B, CD79B, MRTFA, HOXD9, HOXA9, RARA, CD80, ICAM1, CTSK, FN1, IGLV7-43, BCL2L1, FTH1, AGO2, ANXA5, HOXB4, PTH, CKS1B, SH2D1A, IL7, FTL, B3GAT1, IGHV5-51, MEIS1, HBA1,
IL21, F8, HBA2, MAFB, IL5, ITGAL, CD24, ABCB1, NUP98, LTF, AKT1, RUNX1T1, TLR9, CRP, FOS, RAG2, GP1BA, VEGFA, TF, IL2RA, MATK, HLA-C, FOXP3, ELL2, TNFRSF13C,
ADA, MMP9, RB1, FER, FGF2, CCND3, ETV6, VCAM1, IL10, SRC, CEBPE, CALCR, BAX, PROM1, IGF1, RAG1, BMP2, TCF3, TNFRSF13B, CD70, PBX1, PREB, S100A9, DCSTAMP, LYN,
MUM1, OAT, FCRL4, VWF, POU2AF1, CD37, NFAT5, MYH11, CXCL9, CASP3, ENPP1, SPP1, CCL3, BCL2, MAGEC1, CHL1, PGK1, IGHV4-39, TLR4, SPI1, CDA, HBB, DHFR, WT1, FANCC,
IGHV3-9, MLLT1, PF4, CDKN2C, LCK, TRIAP1, CSF2RA, PTPN11, MAG, ASRGL1, CEP170B, CR1, CCND2, PRTN3, JCHAIN, SLAMF7, CXCR3, MGMT, FUT1, CA2, LONP1, USHBP1, CXCR4, PSMA7, NOTCH1,
CCR5, H2BC6, H2BC10, ERN1, KLRA1P, CD72, H2BC8, TNFRSF17, FCGR2B, GADD45B, SACM1L, SEBOX, MNT, PTHLH, RUNX2, JUN, ETS1, VIL1, RBM15, GLB1, MYD88, NAAA, CD36, GYPE, PPBP,
INS, LTA, DNMT3B, KIT, TNFRSF1A, APOE, SMUG1, HLA-A, IGHV3-53, MLLT10, BIRC5, TSPO, SP7, PRF1, JAK3, IGHV4-34, HBG2, GBA1, TLR2, GUSB, TRAC, GATA2, PHYH, IRF1, HDC,
GZMB, PCNA, LDLR, SOD2, ESR1, HMMR, PDGFRA, BCL2L11, SCARB2, PDXK, FLT1, PDGFB, CALCA, CD163, H1-5, CDKN1A, H1-3, CCL2, CHIC2, FIP1L1, NFE2, PIM2, CD48, NPM1, ATM,
MKI67, SCARB1, MTOR, DLL1, PTGS2, BST2, CD59, STIL, LAIR1, ELANE, MADCAM1, GFI1, LIM2, CIITA, IKZF1, SELL, CD69, CDK6, SYK, CTLA4, MNX1, H3-7, TNFSF10, ACTB, SLC3A2,
H3-3B, H3-3A, CD52, IGHV3-48, TAL1, IL9, ERF, CCR2, KMT2A, TTR, PRAME, SAA1, ACTG1, MECOM, CD55, CD74, SLC17A5, TNFRSF1B, DKK1, HOXB8, CDK4, XIAP, STAT1, REL, EPX,
MDM2, DCK, ZHX2, MAP3K20, ITGB2, CCR1, CCR6, TRAF6, CD58, TRIB1, BMI1, PTPRD, TLR7, TIA1, IGH, HLA-DRB1, PTPN12, DYNC1I2, CCR7, ELL, TMPO, MLLT3, DEK, IL17A, CD1D,
PTPN3, MUC1, ANGPT1, SMIM3, CCR3, ACHE, EGR1, GSTA3, GSTA4, GSTA2, LCE1E, CCR4, SPIB, ITGA2, SFRP1, GSTA1, CCL25, CAT, ITGB7, BLK, INSR, MMP2, FCER2, LGALS3, KRT84,
DLK1, RAC2, ITGAE, AZI2, CLEC11A, MYEOV, PGM1, AURKA, ALAD, VAV1, GAB2, AHR, F2R, PDLIM7, CDKN2B, ID2, EPCAM, FGFR1, CASP8, HOXA10, SAMSN1, PDGFRB, GRB2, CETN2, IRF8,
WDR76, OAF, CD276, GATA1, NT5E, MITF, HDAC9, HLA-DPB1, PICALM, PARP1, CBL, TIMP1, FGR, NOL4L, DNAH8, LMO2, LGALS7, UTP3, MALT1, EPC2, IGHV1-3, CSN1S1, EBF1, IRX2, UROS,
BMP6, JAK1, CRNN, MMD, JAGN1, ITFG2, PTER, H2AC20, NES, H2AC18, H2AC19, HOXB3, GADD45A, SETD2, NBPF8, HSPG2, TYK2, DNAJC14, JAG1, NOMO1, SLC22A16, ZBTB20, HOXB7, GYPA, RCBTB2,
CD83, CDKN1B, CD200, CR2, TAC4, GCSAM, ALAS1, SPN, NOTCH2, IL1RN, FASTKD4, LCE1D, CILK1, MMP13, NAT9, MOG, HSP90AA1, G6PD, INA, SOCS3, TYMS, PIDD1, C1orf35, CCDC28A, NFKBIA,
CCL21, TERT, PKM, CXCL10, C5AR1, MTX2, XPNPEP1, VIM, CD8A, CTSC, CD81, EIF2AK3, FRZB, CTCF, FOXP1, IL7R, IPO4, CD8B, RABGAP1L, DNMT3A, ATP8B4, PMP2, MVP, MET, KLRK1,
JAG2, FECH, HLA-E, JUND, TIE1, CDR2, DUSP14, MTSS1, RC3H1, RBPJ, KDR, GPX1, NOTCH2NLA, SLAMF6, FGF1, CBFA2T3, RELA, GPX4, DAZAP2, RNASE3, SLC6A7, OSTC, F3, OSM, CTSG,
SWAP70, CMTM5, ESCO2, CABIN1, AFP, PTEN, NSD2, MRTFB, TLR5, TGM2, FAS, ABO, GPX5, SELP, BCL9, GP9, ENO2, CXCR6, TCN2, MLF1, NGFR, MIB1, H2AX, TNFSF13, PKLR,
KRT18, KLF10, FCRL3, SFRP2, TYRO3, SLIT3, CD200R1L, CARD17P, LTBR, SOST, ID4, AFF1, ITK, PDCD1, IL2RG, PNP, PNMA2, CD2, INPP5D, GPI, BMX, CD180, VDR, SHMT2, BIRC3,
CCL13, WNT5A, MICA, PPARG, TNFSF4, MAGEA3, STAT5A, RET, RGL1, TMSB4X, IGF1R, PKNOX1, TRAF3, FUT7, NELFCD, FGF19, SLFN13, TG, GNAZ, CMA1, CRBN, HMGA2, SELPLG, IFNA2, CD63,
CXCL8, THBD, VAPA, AFM, PHF23, CXCR2, NBPF10, GOT1, IL18, FES, CDK2, PGM3, CCL19, RASGRP4, IGHV3-30, MNDA, RNASEH2A, TET2, C3, HLA-DPA1, HOXC4, CAMLG, MTMR7, SRGN, HS2ST1,
LAT, ZFTA, CX3CR1, SRF, SLAMF1, CENPV, SAA2, LPO, FCGR1A, PRDM16, MN1, RGN, CD3E, MAPK3, IRF5, ABCG2, MIXL1, NPRL3, DPYD, SIRPA, DHDH, FYN, NOG, CISH, SCAI,
GOT2, ERVW-1, HIVEP2, MCAM, GJA1, LY96, ITPRIP, PLG, GPR15, HOXD13, EZH2, SAC3D1, TANK, APAF1, GPRC5D, PLAU, SYS1, TLR1, MCL1, CD47, SDC2, CD1C, MIF, NR3C1, SLFN11,
PDIA6, LY75, FANCA, TBKBP1, NOS3, LGALS1, ITGA6, DOCK2, SPARC, CCL28, RPS14, CDC25A, LUZP4, HEMGN, ZFYVE19, ATF6, ACKR5, CDH5, MERTK, HMOX1, GABARAP, SH2B3, TRIM13, DECR1, HP,
CTSA, KLF2, CEP170, HOXB6, DPP4, RBM6, PPARGC1B, CMTM7, RAP1A, MRO, BAG3, MME, KRT7, ITGAX, STX3, ENDOU, ZFP91, WDR5, RPS6KB1, HPR, TBX21, HRH2, SELE, GPR171, EMC10,
SST, RHD, DENND1B, MMP8, HAVCR1, DOCK5, MXD4, IBSP, TNFAIP2, ABCB7, CCL22, ICOS, CNOT7, ALDH1A1, CKAP2, PCGF2, MEF2C, H2BC7, H2BC4, SBDS, AMD1, TGFB2, MIR10A, IL16, CIDEA,
CCPG1, APCS, LIG3, CH25H, CDR1, TLR6, UFC1, LIF, ATP6V0A1, GPR183, ALYREF, ARID4B, NCF1C, KAT6A, IL12B, PTH1R, IL15, PLA2G2F, COL1A1, GYPC, PLPP4, CASP9, ABCC3, GGT1, CCNB1,
OTUB1, ZBTB16, MGAT5, RCE1, LYL1, MMP14, RDH11, TMEM11, PHB2, MLLT6, FOSL1, TXNDC12, TNFRSF6B, HSPA4, CADM1, ID1, PTGS1, CEACAM6, CD93, ITGB1, TAC1, ARMC9, MIR21, CFC1, ETS2,
MBP, CHI3L1, CDH3, ESAM, TXN, NCF1, ZFPM1, CLPS, CREB1, P4HB, TSPY3, MAPK8, TSPY10, IVNS1ABP, USP42, IFNB1, ITGB8, CXCL11, HDAC1, AKAP17A, LEP, ITGB6, LIG4, GATA4, RELB,
CYCS, USP14, PRKDC, GULP1, MMP1, HPRT1, FANCD2, CNOT3, FHL2, GPAM, SRY, TRIM37, GP6, FAH, HLA-DRB4, TLR3, KRT8, F2, MAPK14, IRF6, RAD51, HSF1, NPS, HK1, KDM6A,
HSPD1, PBK, KRTAP1-3, NOP2, KLF1, NUDC, FEN1, CNTN5, FCGR2A, DEPTOR, PDCD5, IL5RA, DIABLO, GHR, ADCY2, SPTB, NPTN, DDIT3, HADHB, BANF1, GTF2B, RAB27B, CRKL, TRIM24, HCK,
PRM3, CDK9, PTGIR, PTPN6, IL13, TBXA2R, MAFK, CD226, TUBB1, ZNF287, PTK2B, HADHA, CNTF, MMRN1, GLUL, TNFRSF10B, CHEK1, RETREG1, P2RY2, HSP90B1, EDRF1, GNA15, ZNF521, NBEAL2, GNA11,
ALAS2, PIMREG, HBE1, TUBBP5, GP5, SRRM1, PLEK, ALOX12, BDNF, IDE, TUBBP1, CHERP, HBQ1, IL3RA, BIRC2, TBXAS1, PLA2G1B, WSB2, UBE3C, CARD14, FAAH, TACR1, EIF4EBP1, RPL9, RAC1,
MCC, RAC3, HNRNPA1, PTAFR, FERMT3, LCP2, NGF, GNAQ, CALM3, CALM2, CALM1, ARAF, PTGDS, TLN1, CPOX, PI3, TXNIP, RAP1B, PSMA5, PLAT, ZFYVE16, MGAM, HMBS, XAF1, COL21A1,
VIPAS39, HPSE, NPY, VPS33B, SDHAF2, UBA6, BUD23, ADRA2A, PLCG2, DNAJB4, CASP2, RPS5, DAXX, IGF2, TUBB, SLC25A37, RASA3, NCCRP1, TKTL1, CLC, STAT6, ULBP2, IFNAR2, KDM4B, P2RY12,
MYH9, ART4, ZNF85, CIB1, PRL, ZNF277, SERPINE2, TFPI, EIF2S1, SLC7A13, F5, EPB41, PLA2G2A, MX2, HBD, MAP1LC3B, ODC1, ALOX5, PKMYT1, S100B, DEFB105B, TKTL2, PAH, GNGT1, P2RX7,
PF4V1, WAS, PLCG1, TP53I3, CBY1, PLA2G4A, NFYA, HDAC8, TOGARAM1, GPR135, KNG1, IGSF11, MBTPS1, LGSN, SKA1, IRF2, KCNN4, SPA17, HOXB5, CD82, CA1, PSMB5, SPR, CTRL, IKBKB,
DNM2, CDC6, NFE2L1, TRPC1, GUCY2C, NPR1, COX5A, RAB8A, VASP, GDNF, PDE3A, FSD1, FCMR, NMB, CPB2, TRAF4, GFI1B, ADAMTS13, RGS18, CDT1, ADRB1, IL9R, SLC1A1, HBZ, RAB27A,
H1-0, UNC50, IL6ST, SLC25A26, HSF2, HCLS1, P2RX1, PCLAF, AKAP12, MAFG, TESC, SUPT20H, CLEC1B, RPS27, GPX7, PRM1, HOXD3, IFI16, KREMEN1, CLK3, CPA6, RPS19, LGALS4, POU2F3, NIM1K,
PTPRU, IL4R, PLK3, MAGEB18, LY6E, IRS1, STAT5B, SERPINC1, GALNT2, TRPC4, F13A1, PNMA6A, CYGB, H4C3, H4C2, H4C1, H4C6, H4C5, H4C4, H4C12, H4C11, H4C9, H4C8, H4C15, H4C14,
H4C13, H4C16, MAGEA1, TRMU, VCL, GFAP, ZNF185, F9, NUP153, FDPS, KCNRG, NMBR, F7, MST1, RASD1, TTI1, PSMC6, NUP155, TELO2, PRDX6, RASGRP2, PTK2, ZNF83, IDI1, DDX42,
OPRPN, LSM2, HSPA6, AHSP, LRP8, IL10RA, CYP2C19, THBS1, SERPINF2, SERPINB9, UBE2D3, CSGALNACT2, PFAS, ARHGAP27, CD151, TREML1, LAT2, H2AC8, H2AC4, MYCL, APEH, ABCB4, CASP7, PTBP3, LGALS8,
ABCB10, CSAG3, CSAG2, DLC1, APBB1IP, PSMB2, NBEA, ZKSCAN3, PROS1, ADRB2, SERPINE1, SYT12, ANXA2, B4GALT7, HPD, USF1, CD177, F12, SYT11, GATA3, CBS, FBXO9, SYF2, HDAC6, USP8,
CUX1, TUB, ART3, PHF12, MYL9, GBP2, TEK, F10, FCER1A, ARAP1, IFNAR1, HPSE2, WNT3A, ENDOG, OR5AC2, GPR156, RPP21, LAMA4, OPRM1, ICAM4, SLC25A39, FGF4, TXNRD1, SPRYD3, TFAP2A,
UBE2O, PTPN1, SSX4, SSX4B, ELF4, MT2A, IBA57, ANKRD26, DNAJA1, CDC37, GAB3, PPOX, LIFR, DFFB, LINC00207, CBFB, ASF1B, RAP2B, UPF2, PGF, CNR1, ANXA2R, ELP6, ANKHD1, IFT57,
GSPT1, GRP, BCAM, UNC13D, IL12RB2, THRA, CD109, CXCL16, FLT3LG, SP1, RPS3, MIRLET7D, HSPH1, TMEM14C, MASTL, BECN1, HDAC2, PTPN9, IGLV2-14, HEXIM1, DOCK4, MAOA, ORAI1, DNMT1, CFLAR,
YWHAQ, C19orf48P, PLA2G10, FBL, RGS14, GALNT1, GP1BB, ABCD3, CTTN, LMTK1, F13B, SMARCAD1, PDGFA, FKBP7, FKBP9, TUBA1A, F2RL2, PRKCB, TRPC6, SULF2, ASH2L, SLC4A1, LPL, TRAF3IP3, ERMN,
FBLL1, STAT2, HECW2, FKBP6, PIAS1, CSK, DRC9, GARS1, CCL3L1, SNAP23, MAOB, ADCY7, CCL5, FKBP3, CNP, SPHK1, LDHA, COPS3, PIEZO1, TIMP2, S1PR2, CDK19, TNK2, HMGCR, CCNB2,
FOXB1, ICAM3, STIM1, C4A, SLC40A1, LMAN1, TMBIM6, PAXBP1, FTO, ZMAT3, TACSTD2, IGBP1, PEAR1, CDH2, LIX1, IGFBP4, TMEM51, AURKB, DDB1, LRG1, HRH4, VIPR1, PTMS, NRG3, HOXB1,
CYP27B1, HIRA, CAV1, YY1, RBSN, TIGAR, GH2, AIFM1, RANBP10, HIF1A, HSPA1L, CAST, SLC6A4, IFNGR2, ANK1, PLCB1, HOXC13, SIVA1, PENK, ATP5PO, P2RY6, COBL, PSMD1, DLX4, AOPEP,
HBEGF, SLC1A2, CRYAB, PSMB3, TCF12, HAX1, GMPS, AXIN1, CCKBR, FLNA, CIAPIN1, CLK1, KIF11, CMAHP, LIG1, PIK3R6, NUSAP1, THOP1, INPP5A, NME7, SLC1A3, MPP1, STX4, RHCE, ENTPD2,
HELT, ENGASE, NDST2, LARS1, FKBP10, NEIL1, RRAS, RPL35A, BIK, TIMM10, PAK1, IGLV9-49, NR0B2, TACR2, PSMC1, OSBPL9, KLRC2, NDUFA5, SLAMF9, XPO1, PLA2G6, IDH2, HNRNPK, CYSLTR2, SPG7,
PHLDA3, MSLN, CD300LF, APOH, MGP, EGFR, CD96, ATP2A3, ABTB1, RNPS1, SAG, TOP1, ALOX5AP, PDE6B, IGFBP3, NSUN5, RHBDD1, CDK1, MAMDC4, ANXA8, SULT1A4, DDT, ANXA4, BAZ1B, APP,
TFCP2, GCH1, TIAL1, ACE, ISCA1, MAGOH, CNTN6, SULT1A1, S1PR4, PCSK6, E2F4, CFH, KDM1A, SUV39H1, CEBPG, FCGRT, MAGOHB, PSMD10, PCMT1, FANCE, TNFAIP3, GPC4, RGS10, ICAM2, FKBP5,
DDIT4, PTS, PLAUR, RRBP1, EDN1, CEACAM8, TP53INP1, ENTPD4, CCNC, MYLK, PPP1R12A, AUP1, DAPK2, MUC15, TGM1, HBP1, CENPA, PDCD10, IL34, RESF1, IKZF3, GMNN, ATP11A, HSPA8, ENPP2,
IFNGR1, FGD1, DPAGT1, ATF4, DES, CRIP2, LAMP1, MTHFR, NOS2, SRRM2, CYP2B6, TUBB4B, HSP90AB1, GSN, PRNP, MXI1, WIPF1, TBCB, ATP12A, KPNB1, ATP4A, HLA-G, STMN1, PRR4, ASXL1,
GNLY, KCNAB2, IRAK4, ATP2B4, PTPRJ, ADAM17, SRSF7, FOXC1, UNC13C, C1R, SERPIND1, PANX1, BUB1, CNTFR, SLBP, LTB4R2, PTGIS, PVR, APOB, HNRNPLL, DSE, EEF1A1, KAT5, CP, MYH10,
CALR, COL18A1, PDZK1IP1, WWOX, EPM2A, RHOB, TGM6, BTG1, CDH12, ABCB6, CD320, MCRIP2, ADD2, TPH1, CD14, TXNL1, CPQ, HRG, GTF2I, CIB3, GADD45G, SCARA3, GPLD1, ADD1, POLDIP3,
IL33R, KLKB1, ITPR3, WDR1, IFRD1, SCYL1, TRAF1, ITGAD, XKR4, PPIG, FDFT1, SSTR1, RAP1GAP, OXCT2, LCA10, F11, PLCL1, SSTR2, IFNL3, TSKU, RASA1, RNH1, JMJD6, ST6GAL1, SMPD2,
RPS3A, DHPS, CHIT1, TEX14, DGCR8, MRPL58, HS3ST2, PDCD11, CD99, SESN2, PRSS3, RAB25, DHX15, RRAD, LDHC, PPP1R15B, MMAB, PANX2, SMARCA5, UROD, TNFRSF10C, CHST15, ACTN1, ITPR1, RPS6KA1,
IQGAP1, GNB1L, GRIN3B, F11R, P2RY1, KCNA1, SUCNR1, BCHE, SOS1, CST3, NXF1, CSNK2A1, FADD, SEPTIN5, MARK3, FKBP2, LILRB1, NME2, DUSP9, MBOAT2

Gene set: bone marrow cell
The soft, fatty, vascular tissue that fills most bone cavities and is the source of red blood cells and many white blood cells. (BRENDA Tissue and Enzyme Source Ontology, BTO_0004850)
